# Conductive Hearing Loss

Organism: Homo sapiens
Source: Harmonizome dataset DisGeNET Gene-Disease Associations
Set type: disease
Association: gene-disease associations curated from genetic association studies
Measurement: genetic association by data aggregation from genome-wide association and other genetic association studies

Genes (291):
NRL, RGR, SCAPER, IDH3B, AHR, RAB23, KCNAB2, SF3B4, SDHD, ZNF469, MAX, EYA1, GMDS, CFAP300, PGM3, ARL6, ADAMTS3, SETD2, GDF5, OFD1, MYH3, KIAA0753, CLRN1, KMT2A, CCDC40,
PROM1, HYDIN, SEC24C, IQSEC2, ODAD1, FANCI, NEK2, SDHA, SMC3, DHODH, ACVR1, MEOX1, KIZ, MAK, RAD21, SLITRK6, MAP3K7, PDE6G, DNAAF1, ROM1, HIRA, FAT4, ARVCF, POMGNT1, PRPF31,
NR2E3, ANKRD11, POU3F4, DNAI1, ARL2BP, STK36, ERF, RLBP1, CDHR1, HDAC4, IDH3A, BBS2, ABR, AHI1, TBX1, DNAAF3, DNAJB13, RSPH4A, JMJD1C, TBX22, FRAS1, SDC2, GJA1, COL2A1, KMT2D,
TRPS1, GMNN, SLC7A14, RECQL4, GUCA1B, TNFRSF11A, FLNA, PRPF8, GSC, KIF1B, SPATA7, GJB6, RSPH1, TCOF1, GRIP1, KIAA1549, SC5D, NOTCH2, PRPH2, RAP1A, IMPDH1, ZNF408, ANKH, MASP1, PRDM5,
PRCD, FLII, CCNO, DEAF1, TOPORS, CFAP298, IFT88, DNAH1, KIF7, POR, SIX2, DNAAF19, CPLANE1, DNAH5, RP1, SAG, TWIST1, GP1BB, RET, RBP3, ODAD3, RPS23, SOST, PRDM16, NT5E,
RREB1, SNRPB, TECTA, PDE6D, FH, EYS, CA4, RPE65, NOG, FGF9, SDHB, CNOT1, TTC8, LRAT, IFT140, TP63, RPGR, PAX1, ARL3, CDCA7, PDE6A, SIX1, ALX3, IFT172, LRRC56,
EFTUD2, PIGL, FSCN2, CFAP418, IDUA, EXT1, NSD1, ASXL3, RSPH9, GRHL3, GABRD, DLG1, ARHGAP29, SPECC1L, SNRNP200, DHX38, KDM6A, MSX1, SLC25A24, MCIDAS, DRC1, RP9, SEMA4A, RDH12, BMP2,
PTPN22, DCHS1, BMP4, AGBL5, CRB1, APC2, GAS2L2, DRC2, GJB2, RSPH3, DNAH11, DHDDS, CREB3L1, ENPP1, TUB, REEP6, FAM161A, ODAD4, LRP5, SDHAF2, DNAAF6, CDH1, MERTK, KLHL7, TMEM67,
ZNF513, FGFR2, TMEM216, MDH2, NECTIN1, VHL, NOTCH3, FAM149B1, TSR2, CNGB1, DMP1, DNAAF5, CRX, STAC3, PRRX1, COMT, OTOGL, HDAC8, PHIP, GATA1, DNAAF11, TMEM127, FBN1, EDNRA, SETD5,
CHRNG, CCBE1, HSPG2, DNAL1, HGSNAT, RAP1B, LONP1, DLST, TFAP2A, IRF6, TCTN3, RHO, ZBTB20, FGFR3, DNAAF4, PCGF2, ANK1, DLX4, OSTM1, CERKL, DRC4, SALL4, ALX1, ABCA4, RAI1,
ELMO2, ARHGEF18, ZMYND10, ODAD2, SLC25A11, COL1A1, POLR1D, NME8, RERE, PRPF6, BEST1, NFIX, FLNB, PRPF3, POLR1C, AMER1, CNGA1, COL11A2, DNAI2, DNAAF2, PRPF4, FREM2, SMC1A, PCARE, CTNND1,
UBB, CCDC39, IMPG2, SPAG1, UFD1, TSHZ1, RP2, SKI, TULP1, B3GLCT, NEK1, TXNL4A, NIPBL, USH2A, SDHC, PDE6B

Link: https://www.disgenet.org/browser/0/1/0/C0018777
